Compound: AS601245 (JNK Inhibitor V)
Species: Homo sapiens
Database: DSigDB
Evidence: kinase inhibitor profiling, MRC panel

Targets (9):
- DYRK1A (dual specificity tyrosine phosphorylation regulated kinase 1A): 9.0% of control activity at 10.00uM
- DYRK2 (dual specificity tyrosine phosphorylation regulated kinase 2): 12.0% of control activity at 1.00uM; 4.0% of control activity at 10.00uM
- MAPK15 (mitogen-activated protein kinase 15): 12.0% of control activity at 10.00uM
- PIM3 (Pim-3 proto-oncogene, serine/threonine kinase): 3.0% of control activity at 1.00uM; 2.0% of control activity at 10.00uM
- DYRK3 (dual specificity tyrosine phosphorylation regulated kinase 3): 9.0% of control activity at 10.00uM
- PIM1 (Pim-1 proto-oncogene, serine/threonine kinase): 8.0% of control activity at 1.00uM; 5.0% of control activity at 10.00uM
- GSK3B (glycogen synthase kinase 3 beta): 2.0% of control activity at 1.00uM; 1.0% of control activity at 10.00uM
- PIM2 (Pim-2 proto-oncogene, serine/threonine kinase): 7.0% of control activity at 10.00uM
- HIPK2 (homeodomain interacting protein kinase 2): 7.0% of control activity at 10.00uM
